Organism: Sus scrofa
Source: Gene Ontology annotations
Aspect: molecular function
Evidence codes: IBA biological aspect of ancestor; IEA electronic annotation

Genes annotated directly (2):
- IL6ST (interleukin 6 cytokine family signal transducer): enables, IEA
- IL27RA: enables, IBA; IEA

GO term: interleukin-27 receptor activity
Combining with interleukin-27 and transmitting the signal from one side of the membrane to the other to initiate a change in cell activity.
Identifier: GO:0045509
Synonyms: IL-27 receptor activity; IL-27R
Parent terms: is a interleukin-17 receptor activity
